Factor: E2F8 (E2F transcription factor 8) (part 5 of 8)
Species: Homo sapiens
Database: GTRD 20.06
Method: at least one ChIP-seq meta-cluster of the factor in the promoter, -1000 to +100 bp from the transcription start site

Bound genes, continued:
ZNF432, AC092117.1, AGA, CIRSR, PCM1, PARAIL, FEZ2, Z92544.2, RBSN, TMEM9, XPOTP1, CNOT8, ENSG00000272162, RPL34P22, KLRG2, PITPNB, RN7SL329P, INAFM2, CGGBP1, KLHDC9, EZH1, CD3D, MIR1229, CHID1, ICE2,
PGAM5, TFB2M, AC022706.1, CUEDC1, ZNF436-AS1, AC002472.1, AP005357.1, ADHFE1, IRS1, DDHD1-DT, LEAP2, XPO4, CBY1, LOC124909425, ACVR2B-AS1, ENSG00000279827, MIR3185, CD69, ABI3, POC1B-GALNT4, FGF14-IT1, FASTKD3, RPL31P63, ENSG00000229892, LINC02518,
ENSG00000234928, ZNF540, PRMT2IP, ENSG00000226048, LOC105375903, SEZ6L, Z95114.4, AC127002.2, ACVR2B, NOTUM, QRICH2, CEACAM21, SETX, DDAH1, ENSG00000272438, LARGE1, LINC02683, USP39, CCNH, NOS3, RMND5A, NUDT8, PTK7, VILL, CKAP2L,
DDHD2, PLAC9, FO704657.1, AC005162.2, ENSG00000219159, CNN1, AC004232.1, DDN, ENSG00000272282, MRO, CABLES2, SPG11, TLR5, SENP7, OBSCN-AS1, ENSG00000279001, RXYLT1, ZDHHC8, UBAP1L, CUL5, KRT18P55, ENSG00000276206, LILRB2, LIFR-AS1, TXLNG,
POLR3B, ENSG00000237456, TEKT4, PRSS57, ENSG00000256077, CAMSAP2, ENSG00000229140, ENSG00000177738, ZNF805, DARS2, LOC100420052, AP005329.3, VAMP5, CD59, MAG, ZNF256, ENSG00000204528, OGG1, TRIM41, LTBP1, ITPKB-IT1, SLC75A1, WDR37, TXNDC12-AS1, RBM20,
WNT9B, PHF10, ADGRG5, RNU6-552P, CTH, IPMK, ZNF611, RPL39L, CSF1, MAHAC, WNK3, SLC60A2, RIOX1, ENSG00000237138, USB1, ENSG00000253543, BBS7, RNF19A, CTSL, ZNF771, MAPK11, ZNF630, WDHD1, MTATP6P26, SEC31B,
SNORD101, URB1, NANS, DHX16, ENSG00000223797, LINC03140, ARMC5, PDE4DIPP6, ZNF823, MIR599, RN7SKP261, ENSG00000255704, PAPSS1, TMEM253, TRIP13, MRPL54, ZNF786, UVRAG, STRIP2, SLC25A35, DENND1A, ENSG00000232857, ATXN2, ANKRD44-IT1, TM4SF19-AS1,
LOC105376314, APEH, MTMR12, ARHGEF12, ENSG00000244668, RPL23AP79, DHRS13, LINC00570, TIMM10, ZNF208, FAF2, MYRF, LINC00941, YIPF5, LIG4, APOBEC3C, MIR3190, LINC02363, BTF3, AP4B1, MEPCE, RPL14, F11-AS1, TAF7, SRCIN1,
ENSG00000225511, USP7-AS1, TMEM123-DT, KIFC1, IFT122, LOC105376805, PRKCZ-DT, UTP25, HSPB2-C11orf52, ENSG00000220695, DBI, CABYR, MYO3B-AS1, AL157414.1, PRDM10, TCP1, ENSG00000240995, RNU6-951P, PHKA2, PAWR, SLC38A2-AS1, ENSG00000271474, AP001972.2, ENSG00000259265, AURKB,
ZCCHC10, SLC22A5, SH3TC2-DT, GRIN1, PHLPP1, DHX57, YPEL5, DBR1, CEP290, MED13L, PPP1CA, SLC12A5-AS1, ENO4, TEAD3, FXYD3, TRIM23, ENSG00000227962, ENSG00000253899, MARCHF7, ANAPC4, EMC7, RGP1, AP5Z1, ENSG00000230290, AL390816.2,
SYT11, TSC2, NBPF14, MAD2L1BP, WDR83OS, GLCCI1, TARBP2, WTAPP1, BCL7A, MRPL18, ARMCX2, RLBP1, OTUD5, ANKS1B, MEMO1P4, VTRNA1-2, TRGV5, AC024579.1, ENSG00000259953, ENSG00000261045, SLC39A14, ENSG00000258605, RAD51C, ENSG00000223559, RNF214,
TRMT112, C3P1, NME6, CRYGS, LINC02587, CACNB3, AIRIM, CYP4F36P, MCOLN1, TMEM205, ZNF431, ENSG00000233038, NOS1AP, FAM174B, UTRN, AC093249.2, NCR3, DIRAS2, ENSG00000230980, KIF9, COLCA1, ENSG00000264772, SUGT1P4-STRA6LP, AC063977.6, GAS2L1,
DPY19L2P3, AL021707.8, PRRC2C, LOC100996437, YME1L1, ENSG00000213067, ENSG00000261487, ENSG00000119812, NUP107, SERBP1, ERCC2, ATP11A, AL353803.2, ENSG00000247324, FOXD1, MIR200C, DSC2, CACNA1D, ENSG00000215447, LOC101927259, POLB, ANXA8, AC116351.2, NUP210P1, MRPL53P1,
ENSG00000254518, C2orf42, GPRIN3, TXNRD1, MFAP4, AC008764.7, ERCC6L, ANKRD17-DT, ENSG00000227438, RPE, MEA1, SNRNP27, PRTG, PC, ENSG00000268870, AP4S1, FBXO28, TNNT2, AGL, ENSG00000251161, MMAB, PEX16, DPYSL4, ENSG00000251535, STRN3,
PITX1, ANP32E, RNF103, TRPV2, AP1S2, ENSG00000272657, B3GNT5, RAET1L, TMEM131, KCTD14, TRAV26-1, COL4A6, CEP43, ENTPD4, DNAJC3-DT, G6PC1, SHH, GPSM1, CTNNA2, PKIB, MIR6811, SRSF7, ENSG00000283663, ENSG00000205534, LINC00898,
SMG9, ANXA7, USP49, ADSS1, NIBAN3, ENSG00000243024, VTA1, AP3D1, ENSG00000257331, ENSG00000267952, SLC25A48, RN7SKP2, SMIM7, ENSG00000181355, ETV2, AL450344.3, ENSG00000213590, ENSG00000252352, UAP1L1, LHB, MAGEA4, C10orf67, ASAH2B, SH3BGR, AL360270.3,
AL732292.2, ENSG00000225850, ZBTB14, MIR505, DNTTIP1, PPP1R27, TBCCD1, TBC1D23, SUCLG2-DT, ENSG00000254929, MAL, PROK2, FBXO48, NPPA, PRDX2, CIROZ, RDH14, CFL1P1, CBLN2, SEC23A, STAG3L3, CATSPERG, CPSF4L, PSMC1, MIR3912,
ENSG00000276859, GNGT2, NDUFAF5, ALKBH4, KRR1, GGCX, AC125613.1, ARL14EPL, TEX13C, NARS1, VPS11, NT5M, NLGN1-AS1, FAM120A, PCGF3-AS2, TOMM22, MIR193A, FAM47E-STBD1, CPNE7, ENSG00000272172, AZI2, CCNK, UQCRH, ADAM18, SETD3,
SHROOM2, ZFHX2, SNRNP35, PIP4P1, G3BP1, OAF, TMEM259, ENSG00000226840, MSANTD2-AS1, NDUFC1, CFAP45, OR4K3, SRRD, LOC791091, RAB4B, MIR338, ENSG00000236714, AHCYL2, ADAMTSL1, LINC02098, ENSG00000267278, TRAV30, TPRA1, HACD2, DACT3-AS1,
RNA5SP433, ZFP3-DT, DSTN, CITED2, NFE2, MIR760, AL162231.2, DNAAF3-AS1, TACO1, HSPA1B, SERPINE2, GUSB, MPDU1-AS1, PMAIP1, AC003992.1, ARHGEF25, SLC25A31, SEMA6D, ASGR2, H2BC26, CIBAR1-DT, ENSG00000283023, ZNF395, LRCOL1, GABPB2,
GADD45GIP1, SNORD25, GORAB, ENSG00000232104, AL731568.1, VCPIP1, NUTM2A-AS1, ENSG00000267986, USP16, ENSG00000181227, ENSG00000279229, SLC44A4, HLA-DQA1, ENSG00000224896, AIRE, AC016745.2, TRIM67, NME7, CSNK1G2, TBR1, ZNF277, CALCOCO1, ENSG00000223478, ZFYVE19, CDK5RAP3,
ENSG00000279673, GORAB-AS1, ENSG00000278986, MON2-AS1, CD320, LOC124902769, AMN1-AS1, LBR, RNASE3, KCNMB4, MIR1282, GAD1, ZIC4, AC004754.1, SLC9A7, ZNF584, CACUL1, NR2C2, ENSG00000272053, KIF23, GDI1, USP31, MMP2, CDIN1, HMSD,
RNF149, ENSG00000278922, ENSG00000232202, ARL2BP, ENSG00000215483, BOP1, AL157813.1, SH3GL1, ENSG00000256594, SNORD34, CAPZA2, IFNAR2, AC099552.3, PARP1, ARPC1A, ASB2, ENSG00000279850, ACAT2, POLR2I, FAM47E, MPHOSPH10, AC026458.2, KRT85, SLC22A23, ZNRF1,
PIF1, C3orf86P, LGR5, NSD2, RUVBL1, STC1, ENSG00000237139, AC018648.1, ENSG00000283549, GATA2, TMEM214, MIR1207, RN7SL620P, ENSG00000228956, UBL7, NUDT16L2P, SP110, SRA1, POLR2K, ZRANB3, MAGI2-AS3, AL158211.2, MIR5697, ENSG00000213128, RCE1,
ENSG00000279320, CROCC2, VCF1, SYT14, ENSG00000236957, CXCR3, ENSG00000273217, ZNF284, PARVA, ZNF891, AC007637.1, RPL35A, ENSG00000267335, SUGP1, ENSG00000277066, AC022001.2, RAB25, EPM2A-DT, SYP, RNVU1-15, NDUFS1, RPL7AP71, OCRL, ZNF445, TLNRD1,
PIK3R6, CSK, C1orf141, AL645924.1, RNF146, UBE2D3, DLGAP1, AC008147.2, TMC1, LOC105372558, DNAJB11, CHPT1, MRGPRF-AS1, ENSG00000225851, DUSP23, EIF4G3, FAM220A, CSTPP1, MIR4519, MINDY3, ZNF22-AS1, AL137003.2, ENSG00000261067, CELF3, MIR191,
PHF21A, FCGR1BP, YPEL2, VHL, COA3, C18orf32, AC018553.2, NEXN, IL17B, RPL13AP20, NDRG2, SNORD46, IGFL4, MIR196A2, SERPINB9, AC113189.1, TEX55, ETFA, RFPL3, LINC00244, CANT1, FAM32A, SMCHD1, ZNF202, EIF3E,
TLL2, PPAT, ENSG00000262304, ENSG00000254779, RECQL4, SIM1, DPY30, ENSG00000225028, GPR180, GRWD1, ADPRS, RUNDC3A, GRK6, ENSG00000270587, THAP6, IL37, SLC38A9, ZC3HAV1, ADAMTS16, LINC01414, ENSG00000223473, HEY2-AS1, CYP4B1, RNU2-6P, TDRD3,
AL450263.1, C6orf141, MSH5-SAPCD1, ENSG00000279450, PADI1, ENSG00000279359, SPICP4, EXOSC6, PARD6A, ZNF789, KPNA6, TCN2, MT-TL1, RNF166, LOC124902280, TBC1D19, ENSG00000177822, FAM161A, RASSF3-AS1, ENSG00000240006, ZNF423, GTSE1, SNAI2, CD47, PHETA2,
SEPTIN7P2, ENSG00000227201, ENSG00000264845, AC010761.4, UAP1, ENSG00000267002, MASTL, DAP3, RRAGC-DT, VPS37C, ENSG00000232437, MFHAS1, RNF123, TRIM9, TTC21B, UBE2I-AS1, ZC3H7A, TMED10, RN7SL672P, EIF4A1, ENSG00000258704, APOL4, MYSM1, STING1, LAGE3,
DOC2A, SLC7A6, GAPVD1, ASXL3, ZNF252P, ENSG00000216519, HCFC1R1, ENSG00000268750, GPR12, PPP1R3E, AC092171.4, RNA5SP377, RGS11, ELK1, ENSG00000267209, RPL7AP82, IL18BP, CBX5, ADAMTS9-AS2, CYTH1, ENSG00000280440, NUAK1, LINC01605, ENSG00000279631, PARD6G-AS1,
RNF5, PLXNB3, AL357078.1, WRAP73, ZNF142, IMPACT, CCDC197, PPP1R14C, PHOX2A, TGM4, COA6-AS1, ENSG00000154874, MICB, CFAP210, PCSK7, MIR4477A, KAT8, POLR2F, HLA-C, ENSG00000231027, LRRC8E, ZNF541, RNF135, CHMP2A, ATRN,
PRDX1, CDYL-AS1, FCHO1, CYB561D2, ENSG00000273331, ADM, SULT1E1, UGGT2, TTC27, MIR6737, AL136172.1, EFCAB5, ZCWPW2, RIMOC1, BCL7B, ENSG00000255401, IRAG2, NBEAL1, F11R, FIZ1, METTL1, SPC24, ENSG00000227028, SLC2A6, LOC124905176,
SERP2, C1orf122, ZFYVE1, CCNG1, FOXP4-AS1, AC091564.6, IGDCC3, GPATCH8, RNVU1-22, AL356441.1, MIR6771, NIPAL1, ENSG00000259251, AC087289.1, WNT1, GPHN, ENSG00000227799, STX1B, AC010542.4, STEAP4, ENSG00000231265, PRDM1, TGDS, ENSG00000258101, CLIP4,
SLC44A3-AS1, ENSG00000267990, ELOVL3, CCDC167, ENSG00000233073, RIMKLA, RNU6-430P, C20orf144, AC131212.1, TTC21A, RABGGTB, AL365436.2, TPRG1, AC005606.2, MUC1, AC023509.3, ENSG00000187762, EPHA4, TNFRSF14, BTBD19, ENSG00000258677, FUT3, SEC31A, SGCB, EXTL3,
TRIM17, SUPT5H, AC091965.1, TRMT10C, IFT140, CDC23, BCAR4, OR2W1-AS1, PIK3CB, TMOD3, RN7SL79P, MIR6876, CEP250, AC119800.1, RNF7, PPP1R12A, TNXB, PDE2A-AS1, LOC101928565, SRCAP-AS1, ZNF410, CDRT4, RNU6-269P, SNRPF-DT, THRA,
RASSF5, FBF1, DEXI, CHEK2P2, OLFML2A, NFKBIL1, ORC3, ENSG00000269806, AEBP2, VASP, BMPER, AC098679.1, TCHP, MIR188, MOCS2-DT, AC010761.2, TLDC2, AC025262.1, LINC01391, MIR3926-2, AC011500.3, SYNGAP1, DCAF12, UBALD2, PCDHGB1,
LINC01852, PLPP2, ENSG00000198948, EMP2, PDSS2, SLX4IP, ENSG00000254013, GLB1L, SAMD10, SHISA8, BBS5, LOC105372753, TFDP2, ENSG00000254557, MTIF2, LINC00604, ENSG00000174403, AQP4-AS1, EOLA1, CIZ1, IL20RA, ENSG00000267737, LLPH, TMEM41A, NPPA-AS1,
ETNK2, DPPA5, MIEF2, PPP2R2B, MIR3200, CNIH4, AC007250.1, NECAB3, EVL, BGN, ENSG00000279753, MIR4434, RHOV, CD44-DT, ENSG00000259467, ENSG00000159216, PTRH2, NRAV, LOC105371508, COQ10B, FOXN3, SLC26A6, ENSG00000260874, C1orf174, ZNF702P,
TESK2, AC020910.5, POM121, PROX2, CDH23-AS1, SETD1B, EFHC1, NEIL3, ENSG00000283189, ZMYND15, RPL34P3, PIEZO1, ZRSR2, ENSG00000259746, AC133550.3, SCG5, BDNF-AS, AQP11, ENSG00000215096, ENSG00000258957, AC114760.2, PLIN2, MIR762HG, TMCO1, ETFBKMT,
HNRNPA2B1, FNDC11, AC104564.4, FBN2, GOLM2, ENSG00000253111, RHBDF2, ZSWIM7, EVI5, TCAF1, FYN, KCTD18, ATXN2L, CCDC124, ZNF45, POLK, LOC124900193, KRT27, RCCD1, ENSG00000270706, ZBTB6, MRPS21, LINC01946, CETN2, SERPINB6,
CSF1R, FAM120C, CSNK2B, ENSG00000256943, LIF-AS2, ENSG00000252096, BLOC1S4, DALRD3, NPAT, RFX5-AS1, AF001548.2, ENSG00000232618, LOC124905134, ENSG00000188223, TFPI2, TMEM237, DUSP8, ARL4A, ENSG00000258504, ARHGAP27, RPS27A, PACC1, RETREG3, NUP205, RFTN1,
ATP1B3, PRPF4, CYP19A1, GPR173, USP25, ENSG00000229539, ADGRE5, UBQLN2, CHST2, ZCWPW1, FAM124A, TOX4, SLC12A5, EPS8L2, ENSG00000225205, COL6A1, MSANTD1, BRCA1, CORO2A, ENSG00000270917, AL390294.1, ENSG00000277694, ACTR10, TAF5L, LOC389602,
CD4, CHIC1, ENSG00000228323, ENSG00000259864, RPS29, AL583722.1, KIAA0930, CIMIP2C, NMI, PXMP2, ENSG00000219163, SNORD115-44, GMEB2, GYG2, RASGRP3, AJM1, SOX12, CYCS, BRAT1, C2CD2, ECI1, A2M-AS1, GRK5, DZANK1, MCRIP2,
FLII, ENSG00000280194, ENSG00000264031, MUC20, CDIPTOSP, MIR27B, SMAD4, ENSG00000257878, ZNF503, STMN3, HOXB4, MIR4715, SYNE2, LOC101928796, OXSM, PCSK1, ZNF57, MIR3680-2, AC064801.1, AL357033.1, PLK3, NUDCD1, USP21, ATG14, AL139420.2,
NSMAF, C9orf163, AC134043.2, GNG5, INTS4, TERC, HMCN2, IGHJ2P, HAVCR1, ENSG00000260101, KPNA2, DENND4A, AC012186.2, RDX, EMG1-1, AC084018.1, PDCD2, IL17D, CD44, BCAP29, CYP39A1, PTPN11, PKN2-AS1, LIMS2, ZNF875,
AC013565.3, ENTPD5, PPP1R3B, DAO, LOC124903037, TAF9, GRHL2-DT, GGN, NUDCD2, HAAO, ENSG00000263809, FBRSL1, ENSG00000273184, SRD5A3, ENSG00000259521, ETS2, ENSG00000257512, CCDC61, SLC28A2, ISG15, SEC16A, ENSG00000231584, BTG2, KIF3B, TMEM220,
FRAT2, AC114956.1, ENSG00000227790, KCTD9, FAM156A, TENM4-AS1, FAN1, TRPM2, ENSG00000279809, MIR34AHG, NUP42, ERVMER34-1, KCND3, HNRNPA1, LOC100421173, EME1, AQP10, AC004803.1, SLC39A8, PATL1, SCARNA17, ENSG00000228917, FBXW2, STAG1-DT, ENSG00000258399,
UCA1, MEST, ZNF793-AS1, NDUFB3, HGH1, AC100781.1, BEND6, AP003071.1, BNIP3P38, PRCP, ENSG00000243696, KIF12, RPL23AP23, CDK2AP2, PLEKHB1, CACFD1, NR4A2, ENSG00000261423, PTCD2, EPHA10, TRPC6P8, GRIP1, AC008555.3, ENSG00000259943, PTGR3,
ETFRF1, RN7SL181P, ENSG00000272884, DUSP5, IGLON5, ENSG00000267239, ITPK1, NPHP4, FSD2, EMSY-DT, PMPCB, ENSG00000256377, INTS12, ZNF253, ENSG00000237436, AC108134.3, ENSG00000158169, ENSG00000254670, TTLL6, SCAMP2, RPL36P11, CACNG2, LSG1, JPX, DOK4,
SUPT20H, TJP3, FCGR1A, MIR4281, HIF1A-AS3, FAM20B, COLEC12, ABHD14B, CDR2, ENSG00000251249, NXT2, SPATS2, LOC100418888, SCN1A, ROR1-AS1, BZW1-AS1, NFATC2IP, ENSG00000276958, APEX2, CD58, SCARB1, TRABD-AS1, ENSG00000226074, STARD3, FMC1-LUC7L2,
TOP6BL, CSGALNACT1, ENSG00000263934, SMARCA2, RPL7AP33, COG6, RBPMS-AS1, ENSG00000228146, SUSD4, CIDEC, ATPAF1, UBFD1, RPS6KA2, TAMALIN, ANKRD55, IST1, ENSG00000231909, GID4, ZNF549, ENSG00000260031, USE1, SIGLEC6, TMEM245, CKAP2, NGDN,
ACTR3, RASGRP2, EPHA6, ADCY6-DT, SLC7A5, ENSG00000227195, ZDHHC14, ICAM3, TNFSF9, POTEF, AC243967.3, MIR7850, PLEKHA3, ENSG00000226507, ALG3, MCM5, SHMT1, RASA1, TRIM71, ENSG00000272562, TWF2, TMX3, ENSG00000223546, ZSCAN18, EWSAT1,
ENSG00000185168, DDX39A, SKA1, RMRP, TTC19, AL117378.2, KMT2E, AHR, TMEM40, VDAC3, ADAM11, AL445190.1, LPCAT2, ZDHHC7, CRY1, ZNF826P, IVNS1ABP, RNA5SP409, ERICH5, TBXAS1, DDI2, GPT, ENSG00000213228, PCYOX1L, AC084082.1,
AC012485.1, RPEP5, ATG12, NCOA7, PRMT2, NEO1, PATZ1, SNORD49A, OXLD1, LINC01585, CACNA1A, DNAJC18, PSAT1, LINC01396, FAM3D, ADAM28, AL022328.1, ENSG00000223635, ATP7B, USHBP1, DNAJC28, ENSG00000262772, FNTB, HPX, ADISSP,
RPS21, MRGPRG-AS1, TSPYL1, ZNF529-AS1, HOXA9, RAMP2-AS1, SLC1A1, ENSG00000249406, PRKAR1A, OST4, WDR46, AC084018.2, IGFBP7-AS1, ARPIN-AP3S2, ENSG00000277013, ACOT2, BNIP3, RN7SL160P, PPT2, GPR155, TSACC, KIF13B, AC008149.1, ENSG00000214405, ENSG00000239622,
DNMT1, MIR4645, AP003438.1, ENSG00000258072, KLF14, CCDC144CP, MRPL24, TMED2, UBA52, ENSG00000267188, CNOT10, SELENOT, HCLS1, ENSG00000272195, BAG4, MACROH2A2, RTCA, AKR1C6P, AC005944.1, MYG1, TBC1D16, LSM5, ENSG00000249069, ENSG00000279302, ENSG00000279859,
ENSG00000214546, GATA6-AS1, DLG4, ZCCHC10P1, VIP, RAB3IP, SOWAHC, BRI3BPP1, INVS, RNU6-287P, ALG10, PPP2R5B, DHX8, ATF6-DT, SUB1, ATF7, AMZ1, CEP164, MMRN1, TLX2, AL139193.1, MOSMO, COA6, RN7SKP168, RNU6-841P,
AKAP3, ENSG00000256030, VPS35L, ENSG00000270177, PLCB4, SNAPC4, ENSG00000244167, CABCOCO1, RUFY3, EIF2AK2, CIAPIN1, ENSG00000228236, ARMC12, LINC02610, RNA5SP184, AL359091.4, RBM41, C12orf43, RASL11B, BBS10, LINC01485, AC026979.1, AC087752.3, ATP6V0D1, ARG1,
TRBV20-1, GNG10, CCDC110, ANKRD6, PHF12, PLEKHM1, FLG-AS1, ENSG00000267059, DZIP1L, PIK3R4, LINC02112, NR2F1-AS1, ENSG00000280155, IGSF1, RBM3, ALMS1, GATM, SNORD11B, LINC01960, MKNK2, PEX11G, NBPF1, ENSG00000260170, CCNO, AC125603.3,
C8orf58, MIR4309, ATP5IF1, LINC01923, ENSG00000224637, ENSG00000212978, SLC1A5, LNX1, KRT80, MSI1, TRAJ25, AC092068.2, ZNF724, HNRNPUL2-BSCL2, GLIDR, LOC101928188, HPRT1, MIR4462, IFNGR1, CORO7-PAM16, RNU7-2P, TMEM267, ENSG00000228791, UBE2E2, POM121C,
KCNV1, NUDT9, SNORA13, DNAJC30, RPL13AP17, ZNF578, PDE11A-AS1, NMRK1, YIPF4, SRRM2-AS1, MYOF, KCNJ5, ENSG00000267322, OSBPL11, LINC03018, AC087623.3, ZNF566-AS1, AC090948.2, GOLGA4, UBE2Q1, PODXL, AC025162.2, CILP2, FBXW4, CPSF4,
CLN8-AS1, TMEM169, RN7SL824P, SMC6, SIGLEC8, MIR4487, MTCO2P32, MIR3141, DYNC1LI1, GPATCH2, ENSG00000281010, DNAJB6, LMCD1, GPRC5A, IRF3, PPM1G, ISCA1, SAMD9L, CGB2, LOC105371762, DDX55, C14orf119, SLC25A40, DNAJB8-AS1, CCNA2,
HMGN3-AS1, OR6N2, C5orf63, TTYH2, DHX32, ST8SIA4, TGFA, GADD45G, CTSZ, GATA3-AS1, AC102953.2, ENSG00000215464, CDYL, CMIP, LINC01278, TECR, AP000786.1, RPL8, H3P7, ENSG00000225770, RBAKDN, PAQR3, CCNJL, PIGK, LOXL3,
GLS2, ZNF114, GPR34, ATP1B1, C10orf55, FRS2, TPMT, PPM1E, MAMDC4, AC004241.4, GOLGA7B-DT, AL353581.1, ENSG00000261485, AC104233.1, CCL11, ACYP1, OBSCN, AC017048.3, AC105219.2, AL513314.1, PI4KB, TMUB2, ENSG00000261130, AL355001.1, IL6,
SLC29A2, ARGLU1, ENSG00000270591, SYT3, C22orf46P, HES1, PLD3, RNU6-653P, TBC1D12, AL121672.3, MANEAL, UGP2, UBE2G1, CFAP144, PLAGL2, DNAAF1, TESMIN, LRPAP1, NFE2L1, FASTK, PPIG, AC002310.4, AC026523.1, ENSG00000141979, AC104393.1,
TSC22D3, IDH1, CACNG1, RABGEF1, ENSG00000259374, CP, HMGB1P35, ENSG00000258476, AMANZI, OR1AB1P, TMEM87A, ZNF320, KCNK2, RN7SKP9, CFAP276, FLJ38576, AC233992.1, CIMAP3, FRMD6, KCNK4-CATSPERZ, CCNB1IP1, ENSG00000196383, FAH, DDX41, ENSG00000231648,
ZNF140, CROCC, PDHX, SKP2, ERCC4, GLRB, MCUB, AATBC, AC118755.2, ENSG00000280225, USP20, DDX11L10, OR10A6, ENSG00000271938, VPS52, SH3GLB1, ENSG00000228283, MAP3K19, H2BC27P, ATG16L2, CENPM, AC123595.2, GLYR1, ENSG00000269181, INPP1,
AC009560.1, ENSG00000242686, FGF14-AS2, DPP8, RBM24, KIF23-AS1, AL445685.1, ZNF182, RPAP1, COL14A1, AC087521.3, MED29, ENSG00000276991, TAFA4, ENSG00000277035, ENSG00000250609, AC009065.1, AC002519.1, LPIN1, RFX2, ENSG00000111780, PRDM9, SEC22C, MIR6726, AK3,
ZFC3H1, MOSPD2, LOC122526780, RNU6ATAC12P, MADD-AS1, SLC71A1, HIC1, BTK, ARHGEF6, MIR181C, NORAD, JRK, AC108025.1, MIR155HG, PIK3CG, PSMD8, ACTN1-DT, ENSG00000275784, RAD21L1, ARHGEF2, LINC02381, LYZ, NEIL2, ENSG00000259196, TAF4,
PCDHA11, PRRC2A, NRSN2, DDA1, RN7SKP192, CATSPERZ, PENK, TIPRL, RASAL2, USP34, ENSG00000283563, SLC25A45, SLC66A1LP, CDC20B, LINC01107, GUCY1A2, CARD9, CCDC92B, LRIG1, HLCS, ENSG00000275559, POLR2G, ENSG00000258224, SLC29A1, AC005618.1,
EPB41L4A, PDZD7, KCNQ1OT1, UBTF, AMZ2, SF3B3, SDHAP3, PARS2, LOXHD1, TBC1D8B, NKAIN2, DDX46, LOC124902888, PBK, SNORD43, ENSG00000236790, ENSG00000203706, STIM2-AS1, LEFTY2, ENSG00000167774, RUBCNL, ZNF511, TCF19, IYD, RTL5,
PPIAP46, PTGR2, ENSG00000159239, KMT2B, RNA5SP44, ESPNL, LINC01229, ENSG00000237193, USP42, LPAR2, LINC02075, CHD9NB, LOC105376060, UBTD1, ENSG00000277427, ELMO1, MT-CO2, AKAP8L, UBN2, C21orf91, PFDN5, AARD, ME2, TRAPPC14, ENSG00000223967,
LINC01260, GAR1, AL031666.3, ACP6, ENSG00000176659, ARSD, SPIN2B, AC007513.1, KAZALD1, METTL13, RSRC1, PRKD1, UTP11, NPHS1, THTPA, ARID5A, PET100, MANBA, MIR203A, HK2-DT, BSG, KRT8P12, GALNT12, SNORD13, HINT2,
IMP3, PTPN5, KCNC1, PLXNB1, LINC01968, TRAV40, SRGAP2B, PLEKHB2, ENSG00000272663, ACSS2, ABCB10, PPP1R36, ENSG00000276673, PHF5A, SAMD4B, NUBP2, FAM151B, RNA5SP415, SARS1, ENSG00000279775, STMP1, MIR6076, PDE7B-AS1, SBF2, STON1,
SLC30A5, CRIPT, SCAND3, GZMM, CCL3L3, MTERF1, ZDHHC17, EPHA7, ACP1, ENSG00000228667, SOX17, TTC14, KDM4C, TFE3, CLEC17A, LOC101929536, ALG1L10P, GH2, ENSG00000267590, MYCL-AS1, SLC12A8, AC018558.1, ZFPM2, ELP2, CHD1,
NEK7, MYO5B, TEKT5, TRPC1, STRBP, ENSG00000245904, PRDM15, ACTMAP, PEX7, RNU6-712P, ZNF718, TMPRSS3, H2AC20, SLC38A3, PABIR3, USP36, NLRP11, ENSG00000253582, LYSMD3, FSD1, MT-TQ, LINC02908, RN7SL653P, PCGF1, ZBTB4,
SECISBP2L, ENSG00000204933, LYPLAL1-DT, AC004156.1, DMAC2, DNM3-IT1, PDCD6, ATP8B4, ANXA2R, AMER3, CEP41, NR2F2-AS1, MPP7, SPRED2, IMMP1L, ITPRID2, ZC3H8, CABP1, MARVELD3, PLEKHM2, LOC105375992, MTND2P40, MT-TE, SMIM23, DNAJC22,
INPP5J, SLC25A44, C1orf226, MIR3914-1, CROT, CPLX1, ENSG00000273154, MT1X, TEX38, LINC01233, ENSG00000229081, ZDHHC24, DNAJC1, FAM171B, CA13, ENSG00000224968, SLC16A14P1, FBXO8, AC007834.1, MCPH1-DT, CCDC24, KLK15, GALR1, TMEM277P, PCAT7,
SHISA5, ENSG00000283149, GPR50-AS1, PHF13, AC093484.2, RNU6-580P, UQCRB-AS1, LINC00373, DLG3-AS1, AL355922.4, AC011337.1, H2AZ1, EEF2, DGCR5-1, BCL11B, RPL21P2, MTM1, RNU6-1213P, GAPDHP58, ENSG00000223791, AL050404.1, LINC01506, NRG4, ENSG00000254536, AC018766.1,
CFAP300, ENSG00000254601, DTX2, KLHL14, C17orf114, ENSG00000236278, AZGP1P1, ENSG00000259238, AP000345.2, ENSG00000279183, GATC, AC009063.1, INO80C, NR2C1, LINC02753, ENSG00000254294, MT-ND6, ENSG00000274342, TRIM45, ENSG00000214035, KIAA0753, ERBB2, FBXO32, TRBV6-4, MIR7155,
MRPL32, KLK2, HOXA10, CEACAM19, TRIB3, ENSG00000254979, MED7, PURG, ENSG00000228232, TAFA5, ENSG00000258924, TOR1A, MICALL1, AC083906.3, CKMT2, ENSG00000163156, PDE9A, PAICSP2, ATXN2-AS, AC005746.3, ENSG00000198106, ENSG00000278945, LIAT1, AP001178.3, INPP5D,
PRKCG, RMND5B, AL132857.1, KPNA5, AC013394.1, TOX2, AP5S1, IKBKB, ENSG00000253819, UBE2D1, ENSG00000271099, AL589843.1, TRAPPC8, SCD5, TRIM31-AS1, HRH1, KASH5, QPCTL, SLAIN1, OR2W5P, ENSG00000274547, OLA1, STEAP2, BCKDHB, SACS,
AC040914.1, DIDO1, LOC124903629, UXT, SLCO4C1, DHRS9, VCL, PRLR, ENSG00000238045, ENSG00000256372, GH1, SLC30A1, LINC03050, FST, AL035404.2, GOLGA7, MSH6, ITIH2, LOC283683, LINC01649, KHSRP, AC008608.2, KIF1C, POU2AF3, CBX8,
COX19, AL121761.1, TERF1, ZNF443, SNTG1, MIR4472-1, SMAD5, NDUFA1, RPL27AP8, RAB35-AS1, MRPS18B, TSEN54, HCAR2, AL157414.2, FTCD, MIR3178, CEBPA-DT, CDC42SE2, SH2D4A, CACHD1, SYT17, SCTR, POMGNT2, ENSG00000235354, EXOC3L4,
ERN2, PTPN23, ENSG00000259354, AL135924.2, AC018653.3, BCL6B, SCAF4, NUFIP2, FAM157D, AC021683.1, ARC, AC020922.4, CD164, OSTF1, TMEM238, ENSG00000196741, AL445123.1, THAP11, IFT25, TNNT1, TTC32, PMP22, ENSG00000263682, UBE2E1, RPL7AP35,
AC012313.7, PDP1, PIAS1, PAXIP1-DT, RBBP8, GALNT9, SYTL1, DEF8, AC144836.1, CDC37L1, CHRAC1, MLF1, PAPOLA, SSU72P1, SNORD99, WBP1, CCDC92, ENSG00000267321, ENSG00000231802, LOC124904642, MSANTD2, DTX2P1-UPK3BP1-PMS2P11, ZNF841, YWHAG, CFAP92,
GPBP1, FREM2, TRMT5, HDHD5, ENSG00000228340, IFT20, ANKLE2, ZNF271P, FAM13B, SCFD2, MAP2K2, MAP4K3-DT, FASTKD1, ENSG00000269546, NR2F2, MAGI1, TTC4, ASNS, HOTAIRM1, MIR3174, AIF1L, RPL30P10, RPL34P23, AL358933.1, GABRB2,
ENSG00000228485, SYT12, FIGNL1, AL360012.1, SOCS7, CREB1, CADM1, EMX2, JPH3, CIART, SLC35G2, ENSG00000280149, SNX15, GABRB1, AK1, ABHD6, ENSG00000233854, EPC1-AS1, ZNF844, SUMO2, RTL8B, MIR5188, MCMBP, UBA7, DHFR2,
PDGFC, ABCA10, RRM2, TFIP11, PYCR3, ENSG00000279742, GPD1, MIR5684, CELSR3, AC011726.3, GRIN2C, ENSG00000269505, ACTR3B, GLO1, PORCN, HPCAL4, MOCS3, RPS15AP16, DDX28, UBE2Q2P13, STIM1, MANCR, ENSG00000188646, LINC00471, AC073957.1,
AC011516.1, AC026495.1, AC002470.1, PLCB1-IT1, PINX1, ENSG00000278822, TRAPPC2B, RWDD4, NRXN2, LMAN1, LINC01559, PPP1R3A, C1R, ENSG00000248780, MISFA, ENSG00000261595, ENSG00000259738, LOC340512, CXCL1, ENSG00000249898, ENSG00000223804, HSP90AB3P, CCDC85B, MICOS10-DT, KDM5D,
FBXO33, MYL6, SPATA4, POLR1C, ENSG00000249650, HEYL, AVL9, ACCS, ENSG00000232406, BLTP3A, VAT1L, PLCB2, DHCR7-DT, ENSG00000267120, SASS6, FMNL1-AS1, ENSG00000231764, LAX1, RNA5SP478, ENSG00000248993, SMCR8, BRF2, CNGA1, BCAM, DPY19L1,
AC091212.1, FAM185A, TMEM212, PSRC1, EDEM2, EP300-AS1, LMNA, SLC37A1, GABPA, ENSG00000253320, HPN, ZDHHC2, PRKCQ, TGM1, MIR4492, ALDH18A1, ENSG00000267383, ULK3, ITIH4, AP003068.3, TIMM29, UCK1, RNU6-89P, KRTCAP2, SOWAHB,
SHC2, AC093904.1, LINC02731, ENSG00000259003, ENSG00000258793, NCBP2, EHD2, TCF20, ZNF571-AS1, SLITRK5, VDR, LY6G5C, AC134682.1, MARK2, PSME4, SLC35F1, ENSG00000236813, GSX1, CYTH4, TSPOAP1-AS1, IFT27, DGUOK-AS1, AMOTL2, GBA2, NACC1,
TEAD2, ELMOD3, HEXA-AS1, ZNF557, HAGHL, ENSG00000267658, ENSG00000225760, YWHAE, TUBGCP4, LAPTM4B, FBXL8, NOL8, LINC02757, TRIM26, MALL, IGSF9, HTRA1, UBR2, MAP3K7, LOC400026, AC010632.1, REM2, RAB2A, LINC02709, AC087257.1,
SEC61B, CLBA1, LERFS, ENSG00000281501, CDH1, TDRKH, GPR143, TMEM132C, ORC6, C1orf198, ENSG00000256514, CCSER2, C3orf38, ACOT7, ENSG00000229947, ELF2, RPLP1P13, GZF1, PARGP1, LOC107984399, ENSG00000256763, RNF121, SPEN-AS1, ENSG00000172014, ANXA2R-AS1,
SUGT1-DT, PEAK1, RRP1B, MAPKAPK5, LINC00642, OCEL1, HMX2, GRK7, NR5A1, AC008277.1, ENSG00000230438, BHLHA15, LOC105372430, ENSG00000270919, ZFYVE28, PKD2L2, LINC02579, ENSG00000224671, SASH1, ENSG00000263312, TIMM8B, STKLD1, GNMT, MIR4783, CREB3L1,
DTL, UBXN4, CELF6, FOXA3, F12, TRMO, MIR223HG, RNF217, KIAA1755, LRRC14, BX322234.2, DLG2, DYNLT4, FNBP4, UBXN8, MCTP1, AL139161.1, ZNF624, IL10RB, TICRR, RAPGEF6, AC008125.1, TNKS2, GCFC2, ENSG00000259316,
RN7SKP152, GRIFIN, TMEM45B, ATP6V0B, BCR, ITM2C, GASK1A, ZNF778, CDH13-AS2, AASDHPPT, BTG3-AS1, COX7CP3, ENSG00000231978, LOC105377134, ID4, ENSG00000246323, RN7SL111P, TSPAN17, DBNDD2, AL354936.1, CPM, CD109-AS1, RNF31, AC090970.2, TBC1D15,
GCSAM, GATA6, DAZAP2, CCDC169-SOHLH2, NARF-AS2, ENSG00000272721, AC027449.1, AKAP7, MIR548AY, AL451042.1, ASB13, AL157400.5, PSIP1, FRMD8, MEX3B, VSTM2L, SEC22B, SMS, COX20, LRCH3, ENSG00000238166, DIAPH3-AS1, NACA2, ABHD17C, APOF,
AC010320.1, CD81, RNA5SP84, SDHAP2, RAB3GAP2, RNF11, MRNIP, PDE8A, SSH1, MIR30A, KRTCAP3, NXPE2, PCDH15, AC127024.2, LINC01145, ZNF516-AS1, ENSG00000278993, PAK4, TMEM167B-DT, SUN3, TM9SF2, CLDN6, RNA5SP218, ZMYM2, ZFP64,
ANKRD36BP2, EFCAB11, RNU6-993P, DFFA, TMEM37, MUC12-AS1, H2AC16, ZMPSTE24, AC073525.1, ENSG00000217241, FBXO16, ENSG00000259164, BDH2, PLA2G4E-AS1, PCLO, MBNL1-AS1, NUP214, ADAMTSL4-AS2, EEF1A2, ELAVL2, HEXIM2, RPL7P5, PSMB10, PHF14, AC074212.1,
PTP4A3, ASB9, TMEM198B, VBP1, COA1, HCG25, ZNF777, PARD3B, TM2D1, RAB3IL1, HLA-L, SYT5, SMIM5, RNU1-140P, TRAPPC13, RNPEPL1, MAP3K2, SNRNP40, PRC1, FAAP100, PAICS, ASB6, ENSG00000275733, ENSG00000228687, IDE,
AL445645.1, ENSG00000259239, ICAM1, MIR135A2, TMEM179, CCNA1, TIMM17B, RBBP8NL, RAB35, C6orf47, AL161756.1, SRL, CUL7, AC008667.3, ZNF367, NRXN3, ZNF589, SH3PXD2A, MYOM3, RHNO1, LDAH, SYPL2, PPP1R11, DEFB1, TMEM126B,
MIR4754, RPS3AP11, SPRED3, C5, PCSK5, CMTM6, MTHFD1, AC007491.1, PCDHB14, CDKN1C, HEMK2, CRLF1, ENSG00000253549, MROH1, ATOX1, HYOU1, LMBRD2, DNPEP, AC022893.3, ENSG00000236643, SPTBN2, ENSG00000255507, UBOX5, AC084398.2, PLCL1,
GATA5, MAPK8IP2, POGZ, PTH2R, RN7SL2, COMMD1, ZBTB24, LOC124900521, H4C3, TMEM191A, ENSG00000278952, RLN2, RNF26, GABRP, ENSG00000278040, TRABD, RTF2, HIVEP3, BIRC5, TMEM62, AC092720.1, ZNF83, AC020659.2, FGD3, SIRPG,
ENSG00000267858, NECTIN2, AC008825.1, RELCH, ZSCAN16-AS1, ENSG00000258665, BCLAF1, HELZ, RNU6-643P, ENSG00000226756, SLC6A9, BIVM, CDK8, ARNT2, STK4, RNPS1, ZNF93, HPCAL1, NTRK3, LINC01956, AL512408.1, MIR199B, AP1M2, ATP23, PRELID3BP5,
TMCC1, ENSG00000256500, LOC124900192, ISG20L2, ENSG00000227008, CFAP221, ISOC2, AC093702.1, ENSG00000267179, MON2, PTPN22, KCNS2, COPS7B, OR1R1, ACVR1, GOLT1B, SMURF2, TMEM225B, H2BC6, STOX2, PTGES3L, MID1, RHOBTB1, LOC105375743, XAB2,
MIR3195, PFN1, RNU7-23P, RBIS, FAM217B, RCAN2-DT, PRR23E, NKD1, SLC9A6, ENSG00000232431, BICDL2, LINC01255, CLEC12A, ENSG00000232912, SLC37A4, LMTK2, SMIM12, ELFN1-AS1, DGKQ, U47924.2, ADGRL2, ENSG00000224027, ATP2C1, BMP3, ENSG00000224129,
EFNB3, MIR7854, CEP350, LINC00664, RAC3, CRCP, DEAF1, CDH13, CDC42EP4, TEDC1, MIR548H2, ENSG00000250654, DLG3, SPEG, NUP98, ARFIP1, ZSCAN20, LINC02941, NPM3, PDE4D, EHHADH, GRIPAP1, CSNK2A2, AC026803.1, PCGF3-AS1,
METTL25, WDR5B-DT, MMS22L, MAEL, ZNF564, RIPK4, IGBP1C, PUF60, SNORD77B, RSBN1, SLCO2A1, PPP2R1B, CCL5, GMDS-DT, PDE5A, ENSG00000111850, LMNTD2, ENSG00000267395, CHRM2, PROM2, TRAF7, ENSG00000186493, TRG-AS1, ZNF350, SNTG2,
HOXB9, LOC392145, RPS6KB1, FAM241A, USP11, TRAV41, ENSG00000225914, ZNF527, DDX42, CYBC1, ARSA, CENPS, ZNF628, RNU6ATAC, DENND5B, VASH2, TRPT1, ENSG00000232218, ENSG00000273796, ENSG00000260281, AVEN, AKIRIN2, ZNF621, MIR3678, LRRC10B,
GNA11, FZR1, LPAR6, CLDN7, GTSF1, NAXE, ENSG00000274919, ENSG00000279900, YBEY, DOK5, TTF2, MORC3, MIR3681HG, CTBS, MAP2K3, NEK9, ZNF695, SDHAF1, PNPLA2, SNHG8, RPL23AP7, RN7SL850P, TUBE1, ENSG00000267852, ENSG00000255239,
LCT-AS1, CASS4, S100A3, SOX9-AS1, IGHVII-44-2, TSPAN10, USP30, PTPRK, RAI14, FBXO15, AGPAT4, LINC01843, ENSG00000227304, AP001893.3, CILP, ZNF468, ENSG00000234614, ME1, ENSG00000258125, ENSG00000238132, PDE6B, EXOC4, RASEF, ENSG00000280426, TAS1R1
